Gene list: Positive Regulation of Alpha-Beta T Cell Activation (GO:0046635)
Species: Homo sapiens
Database: Enrichr library GO Biological Process 2026
Set type: genes annotated to a Gene Ontology biological process
Resource: http://www.geneontology.org/

Genes (19):
- CCR2 (C-C motif chemokine receptor 2)
- CD55 (CD55 molecule (Cromer blood group))
- EBI3 (Epstein-Barr virus induced 3)
- GLI3 (GLI family zinc finger 3)
- HLA-A (major histocompatibility complex, class I, A)
- HLA-DRA (major histocompatibility complex, class II, DR alpha)
- HLA-DRB1 (major histocompatibility complex, class II, DR beta 1)
- HLA-DRB3 (major histocompatibility complex, class II, DR beta 3)
- HLA-E (major histocompatibility complex, class I, E)
- HSPH1 (heat shock protein family H (Hsp110) member 1)
- IHH (Indian hedgehog signaling molecule)
- IL12A (interleukin 12A)
- IL12B (interleukin 12B)
- IL23A (interleukin 23 subunit alpha)
- IL23R (interleukin 23 receptor)
- NKAP (NFKB activating protein)
- PNP (purine nucleoside phosphorylase)
- SHH (sonic hedgehog signaling molecule)
- TNFSF4 (TNF superfamily member 4)
